# Microcoria congenital

Organism: Homo sapiens
Source: Enrichr library Rare Diseases GeneRIF ARCHS4 Predictions
Set type: genes associated with a disease
Resource: https://www.ncbi.nlm.nih.gov/gene/about-generif

Genes (200):
ABL1, ACTN1, ACTN4, ADAM9, ADAMTS2, ADAMTS7, ADGRA2, AFAP1, ANO6, APLP2, APP, ARHGEF17, BCAR1, BCL9L, BMP1, CALD1, CALR, CALU, CARM1, CAVIN1, CCDC80, CCN1, CCN2, CD151, CD248,
CD276, CDC42BPB, CHPF, CHPF2, CKAP4, CLIC4, CLMP, CNOT12, COL12A1, COL16A1, COL18A1, COL1A1, COL3A1, COL4A2, COL5A1, COL5A2, COL6A1, COL6A2, COL6A3, CRIM1, CRTAP, CTNNA1, CYB5R3, DAG1, DAPK3,
DDR2, DOCK1, DOCK6, ECE1, EFEMP2, EHD2, EIF4G1, EMILIN1, EPAS1, EPHB4, EVC, EXT1, EXT2, FBLN2, FBN1, FERMT2, FGFR1, FKBP10, FKBP9, FLII, FLNA, FLNB, FN1, FRMD6, FSTL1,
GALNT2, GANAB, GAS6, GPC1, GPR107, GPR176, GPX8, HDLBP, HEG1, HSPG2, HYAL2, ICMT, IGFBP4, IL6ST, INPPL1, ITGA5, ITGB1, ITGB5, JCAD, KANK2, KIF1C, KIRREL1, LAMA4, LAMC1, LASP1,
LMNA, LOXL1, LOXL2, LRP1, LTBP1, LTBP2, LZTS2, MAP4, MARVELD1, MCAM, MFGE8, MLEC, MMP14, MMP2, MOGS, MRC2, MRGPRF, MXRA8, MYH9, MYL9, MYO1C, MYOF, NACC1, NDST1, NECTIN2,
NFATC4, NFE2L1, NIBAN2, NID1, NID2, NOMO1, NTN4, NUCB1, OSMR, P3H3, P4HB, PALM2AKAP2, PARVA, PCDH1, PCOLCE, PDGFRB, PDIA3, PDIA4, PDLIM7, PLCB3, PLOD1, PLOD3, PLXNA1, PLXNB2, PLXND1,
POFUT2, PRKCSH, PTK7, PVR, PXDN, RAB11FIP5, RAD23B, RAI14, RCN3, RHBDF1, RRAS, RRBP1, SCARF2, SDF4, SEC61A1, SELENON, SERPINH1, SH3BP4, SH3PXD2A, SH3PXD2B, SHC1, SLC12A4, SLC39A14, SLC39A7, SLC4A2,
SNX33, SPARC, SRPX, STC2, SURF4, SYDE1, TAGLN, TAOK2, TEAD1, TEAD2, TGFBR2, THBS1, TIMP2, TMEM184B, TPM4, TRAM2, TSPAN4, TSPAN9, TUBB6, VASN, VCL, WDR1, WWC2, YAP1, ZC3H7B
